# MYB58 binding targets (part 2 of 2)

Organism: Arabidopsis thaliana
Source: Plant Cistrome DAP-seq (O'Malley et al. 2016)
Assay: DAP-seq on PCR-amplified, unmethylated leaf genomic DNA
Peaks: 17126
Target rule: peak summit from 1,000 bp upstream to 200 bp downstream of the gene start

Genes with a peak near their start, continued:
AT4G12545, AT4G12640, AT4G12710, AT4G12740, AT4G12870, AT4G13040, AT4G13070, AT4G13100, AT4G13110, AT4G13220, AT4G13230, AT4G13330, AT4G13450, AT4G13580, AT4G13820, AT4G13885, AT4G13918, AT4G13955, AT4G14100, AT4G14165, AT4G14190, AT4G14200, AT4G14380, AT4G14520, AT4G14746,
AT4G14840, AT4G15020, AT4G15120, AT4G15260, AT4G15475, AT4G15545, AT4G15710, AT4G15820, AT4G15930, AT4G15960, AT4G15970, AT4G16080, AT4G16330, AT4G16355, AT4G16360, AT4G16380, AT4G16444, AT4G16530, AT4G16550, AT4G16610, AT4G16670, AT4G16807, AT4G16810, AT4G16830, AT4G16855,
AT4G17250, AT4G17280, AT4G17310, AT4G17390, AT4G17410, AT4G17620, AT4G17690, AT4G17718, AT4G17740, AT4G17810, AT4G17920, AT4G17930, AT4G17975, AT4G18310, AT4G18335, AT4G18450, AT4G18460, AT4G18660, AT4G18690, AT4G18725, AT4G18930, AT4G18940, AT4G19110, AT4G19112, AT4G19240,
AT4G19420, AT4G19480, AT4G19570, AT4G19645, AT4G19829, AT4G19860, AT4G19920, AT4G19925, AT4G20040, AT4G20230, AT4G20290, AT4G20390, AT4G20430, AT4G21213, AT4G21620, AT4G21630, AT4G21640, AT4G21770, AT4G21780, AT4G22030, AT4G22110, AT4G22190, AT4G22240, AT4G22320, AT4G22470,
AT4G22485, AT4G22490, AT4G22640, AT4G22753, AT4G22820, AT4G23103, AT4G23120, AT4G23390, AT4G23500, AT4G23730, AT4G23760, AT4G23780, AT4G23860, AT4G23885, AT4G24070, AT4G24110, AT4G24130, AT4G24160, AT4G24290, AT4G24350, AT4G24610, AT4G24780, AT4G24810, AT4G24840, AT4G24860,
AT4G24880, AT4G24975, AT4G25030, AT4G25170, AT4G25315, AT4G25320, AT4G25550, AT4G25580, AT4G25635, AT4G25680, AT4G25690, AT4G25692, AT4G25707, AT4G25740, AT4G25930, AT4G25980, AT4G26040, AT4G26220, AT4G26230, AT4G26365, AT4G26370, AT4G26375, AT4G26380, AT4G26385, AT4G26390,
AT4G26400, AT4G26483, AT4G26485, AT4G26490, AT4G26790, AT4G26880, AT4G26940, AT4G26980, AT4G27020, AT4G27100, AT4G27130, AT4G27190, AT4G27270, AT4G27280, AT4G27570, AT4G27620, AT4G27640, AT4G27900, AT4G28000, AT4G28030, AT4G28088, AT4G28290, AT4G28300, AT4G28330, AT4G28340,
AT4G28350, AT4G28405, AT4G28450, AT4G28460, AT4G29020, AT4G29030, AT4G29070, AT4G29090, AT4G29120, AT4G29240, AT4G29260, AT4G29310, AT4G29415, AT4G29620, AT4G29970, AT4G30040, AT4G30240, AT4G30570, AT4G30670, AT4G30750, AT4G30845, AT4G30872, AT4G30910, AT4G30970, AT4G31070,
AT4G31075, AT4G31080, AT4G31150, AT4G31200, AT4G31320, AT4G31360, AT4G31398, AT4G31450, AT4G31860, AT4G32120, AT4G32140, AT4G32230, AT4G32272, AT4G32285, AT4G32350, AT4G32378, AT4G32380, AT4G32470, AT4G32610, AT4G32620, AT4G32750, AT4G32760, AT4G32785, AT4G32970, AT4G33080,
AT4G33160, AT4G33565, AT4G33730, AT4G33865, AT4G33900, AT4G33910, AT4G33970, AT4G33985, AT4G34090, AT4G34170, AT4G34215, AT4G34550, AT4G34800, AT4G34920, AT4G34960, AT4G35030, AT4G35080, AT4G35170, AT4G35220, AT4G35270, AT4G35837, AT4G35840, AT4G35880, AT4G35905, AT4G35910,
AT4G36080, AT4G36105, AT4G36268, AT4G36420, AT4G36440, AT4G36470, AT4G36590, AT4G36610, AT4G36648, AT4G36770, AT4G36808, AT4G36820, AT4G36860, AT4G36945, AT4G37022, AT4G37290, AT4G37295, AT4G37409, AT4G37500, AT4G37820, AT4G37880, AT4G38030, AT4G38040, AT4G38080, AT4G38215,
AT4G38250, AT4G38660, AT4G38670, AT4G38690, AT4G38710, AT4G38780, AT4G38781, AT4G38790, AT4G38810, AT4G38940, AT4G38950, AT4G38980, AT4G39130, AT4G39230, AT4G39235, AT4G39320, AT4G39530, AT4G39550, AT4G39580, AT4G39753, AT4G39756, AT4G39795, AT4G39810, AT4G39925, AT4G39930,
AT4G39955, AT4G39970, AT4G39986, AT4G40045, AT4G40085, AT59, AT5G01010, AT5G01015, AT5G01020, AT5G01780, AT5G01849, AT5G01850, AT5G01870, AT5G01880, AT5G01910, AT5G02140, AT5G02160, AT5G02220, AT5G02280, AT5G02540, AT5G02550, AT5G02580, AT5G02815, AT5G02850, AT5G02870,
AT5G02910, AT5G02990, AT5G03010, AT5G03030, AT5G03060, AT5G03100, AT5G03120, AT5G03180, AT5G03430, AT5G03480, AT5G03500, AT5G03510, AT5G03640, AT5G03660, AT5G03700, AT5G03750, AT5G03810, AT5G03944, AT5G04020, AT5G04160, AT5G05100, AT5G05130, AT5G05180, AT5G05220, AT5G05240,
AT5G05530, AT5G05640, AT5G05650, AT5G05910, AT5G05945, AT5G05985, AT5G06110, AT5G06120, AT5G06280, AT5G06360, AT5G06450, AT5G06540, AT5G06570, AT5G06610, AT5G06790, AT5G06930, AT5G06970, AT5G06980, AT5G07030, AT5G07150, AT5G07400, AT5G07475, AT5G07570, AT5G07572, AT5G07600,
AT5G07640, AT5G07860, AT5G07940, AT5G08250, AT5G08300, AT5G08500, AT5G08560, AT5G08565, AT5G08690, AT5G08720, AT5G09240, AT5G09443, AT5G09445, AT5G09450, AT5G09480, AT5G09580, AT5G09620, AT5G09630, AT5G09655, AT5G09760, AT5G09820, AT5G09840, AT5G09880, AT5G09910, AT5G10160,
AT5G10410, AT5G10525, AT5G10740, AT5G10750, AT5G11020, AT5G11225, AT5G11410, AT5G11600, AT5G11650, AT5G11820, AT5G11880, AT5G12300, AT5G12420, AT5G12440, AT5G12460, AT5G13260, AT5G13520, AT5G13720, AT5G13830, AT5G13890, AT5G13900, AT5G13970, AT5G14035, AT5G14120, AT5G14150,
AT5G14160, AT5G14210, AT5G14360, AT5G14410, AT5G14470, AT5G14520, AT5G14530, AT5G14602, AT5G14690, AT5G14970, AT5G14980, AT5G14990, AT5G15180, AT5G15200, AT5G15300, AT5G15520, AT5G15640, AT5G15790, AT5G15870, AT5G15880, AT5G16070, AT5G16160, AT5G16250, AT5G16330, AT5G16340,
AT5G16380, AT5G16680, AT5G16720, AT5G16730, AT5G16740, AT5G16920, AT5G17010, AT5G17090, AT5G17100, AT5G17160, AT5G17210, AT5G17510, AT5G17590, AT5G17610, AT5G17650, AT5G17740, AT5G17780, AT5G17820, AT5G18150, AT5G18362, AT5G18380, AT5G18760, AT5G18910, AT5G18920, AT5G19060,
AT5G19210, AT5G19230, AT5G19240, AT5G19257, AT5G19290, AT5G19370, AT5G19390, AT5G19440, AT5G19485, AT5G19510, AT5G19729, AT5G19730, AT5G19760, AT5G19800, AT5G19840, AT5G19860, AT5G19950, AT5G20090, AT5G20100, AT5G20120, AT5G20170, AT5G20181, AT5G20310, AT5G20700, AT5G20820,
AT5G21020, AT5G21378, AT5G21910, AT5G22020, AT5G22070, AT5G22100, AT5G22170, AT5G22200, AT5G22280, AT5G22400, AT5G22700, AT5G22920, AT5G23100, AT5G23130, AT5G23170, AT5G23180, AT5G23280, AT5G23340, AT5G23390, AT5G23550, AT5G23750, AT5G23760, AT5G23820, AT5G23870, AT5G23890,
AT5G23920, AT5G23950, AT5G24155, AT5G24180, AT5G24220, AT5G24260, AT5G24460, AT5G24600, AT5G24610, AT5G24620, AT5G24640, AT5G24650, AT5G24690, AT5G24760, AT5G24810, AT5G25080, AT5G25230, AT5G25300, AT5G25320, AT5G25360, AT5G25550, AT5G25640, AT5G25750, AT5G25840, AT5G25970,
AT5G26060, AT5G26070, AT5G26220, AT5G26262, AT5G26300, AT5G26360, AT5G26600, AT5G26620, AT5G26717, AT5G26730, AT5G26731, AT5G26749, AT5G26800, AT5G26810, AT5G26960, AT5G27120, AT5G27280, AT5G27370, AT5G27400, AT5G27410, AT5G27430, AT5G27460, AT5G27470, AT5G27889, AT5G27890,
AT5G27930, AT5G27967, AT5G28060, AT5G28070, AT5G28150, AT5G28420, AT5G28500, AT5G28720, AT5G28780, AT5G28781, AT5G29044, AT5G29054, AT5G29070, AT5G33330, AT5G33406, AT5G33421, AT5G34780, AT5G34829, AT5G34882, AT5G35100, AT5G35290, AT5G35300, AT5G35380, AT5G35450, AT5G35470,
AT5G35480, AT5G35732, AT5G35760, AT5G35890, AT5G35970, AT5G36100, AT5G36230, AT5G36920, AT5G36925, AT5G37340, AT5G37350, AT5G37485, AT5G37490, AT5G37560, AT5G37690, AT5G37870, AT5G37910, AT5G38050, AT5G38310, AT5G38314, AT5G38340, AT5G38610, AT5G38650, AT5G38680, AT5G38720,
AT5G38790, AT5G38810, AT5G38820, AT5G39010, AT5G39020, AT5G39230, AT5G39410, AT5G39770, AT5G40000, AT5G40140, AT5G40190, AT5G40270, AT5G40275, AT5G40500, AT5G40570, AT5G40645, AT5G40700, AT5G40710, AT5G40847, AT5G41109, AT5G41250, AT5G41270, AT5G41580, AT5G41612, AT5G41670,
AT5G41675, AT5G41680, AT5G41685, AT5G41690, AT5G41765, AT5G41770, AT5G41810, AT5G41940, AT5G41992, AT5G42053, AT5G42060, AT5G42232, AT5G42310, AT5G42405, AT5G42450, AT5G42510, AT5G42610, AT5G42620, AT5G42655, AT5G42740, AT5G42830, AT5G43175, AT5G43190, AT5G43403, AT5G43930,
AT5G43950, AT5G44065, AT5G44170, AT5G44350, AT5G44360, AT5G44568, AT5G44569, AT5G44570, AT5G44600, AT5G44720, AT5G44730, AT5G44910, AT5G44920, AT5G45113, AT5G45320, AT5G45360, AT5G45410, AT5G45470, AT5G45475, AT5G45700, AT5G46115, AT5G46160, AT5G46440, AT5G46450, AT5G46580,
AT5G46660, AT5G46810, AT5G46870, AT5G47000, AT5G47030, AT5G47210, AT5G47250, AT5G47260, AT5G47360, AT5G47400, AT5G47530, AT5G47600, AT5G47690, AT5G47700, AT5G47710, AT5G48335, AT5G48530, AT5G48710, AT5G48790, AT5G48800, AT5G48835, AT5G48940, AT5G49050, AT5G49180, AT5G49220,
AT5G49350, AT5G49860, AT5G50010, AT5G50011, AT5G50012, AT5G50020, AT5G50360, AT5G50370, AT5G50420, AT5G50423, AT5G50990, AT5G51140, AT5G51195, AT5G51380, AT5G51400, AT5G51530, AT5G51580, AT5G51680, AT5G51770, AT5G51812, AT5G51830, AT5G51840, AT5G51890, AT5G51910, AT5G51920,
AT5G51950, AT5G51980, AT5G52080, AT5G52180, AT5G52190, AT5G52330, AT5G52550, AT5G52552, AT5G52580, AT5G52620, AT5G52790, AT5G52940, AT5G52950, AT5G53050, AT5G53150, AT5G53320, AT5G53330, AT5G53380, AT5G53451, AT5G53588, AT5G53590, AT5G53710, AT5G53720, AT5G53730, AT5G53990,
AT5G54000, AT5G54067, AT5G54145, AT5G54148, AT5G54320, AT5G54580, AT5G54585, AT5G55010, AT5G55070, AT5G55110, AT5G55180, AT5G55320, AT5G55340, AT5G55505, AT5G55508, AT5G55565, AT5G55620, AT5G55680, AT5G55750, AT5G55830, AT5G55860, AT5G55980, AT5G56070, AT5G56075, AT5G56220,
AT5G56260, AT5G56350, AT5G56369, AT5G56410, AT5G56420, AT5G56440, AT5G56480, AT5G56570, AT5G56610, AT5G56770, AT5G56820, AT5G57080, AT5G57100, AT5G57230, AT5G57290, AT5G57391, AT5G57580, AT5G57650, AT5G57655, AT5G57670, AT5G57820, AT5G57840, AT5G57860, AT5G57887, AT5G58000,
AT5G58100, AT5G58150, AT5G58160, AT5G58200, AT5G58300, AT5G58375, AT5G58620, AT5G58640, AT5G58784, AT5G58787, AT5G58790, AT5G59000, AT5G59020, AT5G59055, AT5G59105, AT5G59385, AT5G59460, AT5G59470, AT5G59770, AT5G59850, AT5G59860, AT5G60000, AT5G60010, AT5G60060, AT5G60280,
AT5G60310, AT5G60320, AT5G60330, AT5G60590, AT5G60670, AT5G60710, AT5G60980, AT5G61100, AT5G61190, AT5G61300, AT5G61495, AT5G61510, AT5G61520, AT5G61530, AT5G61570, AT5G61660, AT5G61750, AT5G61865, AT5G61970, AT5G62210, AT5G62350, AT5G62580, AT5G62650, AT5G62780, AT5G63040,
AT5G63100, AT5G63180, AT5G63195, AT5G63200, AT5G63290, AT5G63300, AT5G63350, AT5G63480, AT5G63930, AT5G64090, AT5G64270, AT5G64401, AT5G64420, AT5G64600, AT5G64816, AT5G65170, AT5G65300, AT5G65533, AT5G65535, AT5G65540, AT5G65575, AT5G65580, AT5G65620, AT5G65660, AT5G65950,
AT5G66010, AT5G66053, AT5G66090, AT5G66120, AT5G66211, AT5G66220, AT5G66230, AT5G66240, AT5G66250, AT5G66330, AT5G66340, AT5G66480, AT5G66490, AT5G66631, AT5G66816, AT5G66817, AT5G66830, AT5G67090, AT5G67385, AT5G67410, AT5G67455, AT5G67630, ATA1, ATAF1, ATAN11,
ATB' GAMMA, ATB2, ATCAD4, ATCHX7, ATCSLB05, ATE2, ATG12A, ATG2, ATG8E, ATG8F, ATG8G, ATGA2OX1, ATH13, ATHSP22.0, ATHSRP54A, ATHXK4, ATIM, ATKDSA2, ATL15, ATL43, ATM2, ATMAP65-6, ATMS1, AtMT4a, ATN1,
ATNTT2, ATP-PRT2, ATPD, ATPMEPCRD, ATPXG2, ATR2, ATRAD17, AtRZ-1b, ATSTE14B, ATTPPA, ATU2AF65A, ATX2, AUR2, AVP1, AXS1, AXS2, AZG1, B ALPHA, B70, BAG3, BAG7, BAN, BARD1, BASS2, BAT5,
BBX19, bbx23, BBX27, BCA4, BCA5, BCAT-1, BCAT4, BCCP2, BCDH BETA1, BCE2, BETA-OHASE 2, BGAL3, BGAL5, BGAL8, BGLU17, BGLU29, BGLU36, BGLU41, BGLU45, BGLU46, BGLU7, BHLH101, BIA1, BIL4, BIN4,
BIO1, BIO2, BLH6, BLH7, BLI, BOB1, BOU, BPC1, BPC6, BPM2, BPM4, BPS1, BRI1, BRIZ1, BRIZ2, BSK6, BT3, BT5, BTF3, BZIP17, bZIP2, BZIP27, bZIP3, bZIP48, bZIP58,
bZIP6, BZR1, c-NAD-MDH2, C4H, CAB1, CAC3, CAD5, CAD9, CAM1, CAM5, CAM9, CAP1, CASP3, CASP4, CASP5, CB5-B, CB5-C, CB5-D, CBL, CBL1, CBL6, CBP20, CBR, CCD1, CCD7,
CcdA, CCH, CCoAOMT1, CCR1, CCS, cdc2cAt, CDC45, CDEF1, CDF1, CDKC2, CDKD1;1, CDS4, CEL5, CEP3, CER2, CER4, CER9, CES101, CESA1, CESA4, CEV1, CGA1, CGL1, CHC1, CHIL,
CHR11, CHR8, CHX21, CHX25, chx28, CHX3, CHX9, CHY1, CIB5, cICDH, CID6, CINV1, CINV2, CIPK17, CIPK18, CIPK2, CIPK22, CIPK8, CJD1, CK1, CKL2, ckl5, ckl8, CKS, CKS1,
CKS2, CLASP, CLE10, CLE25, CLF, CLPB4, CLPC1, CLPP4, CLPS3, CLPS5, CLT1, CLUB, CM1, CML11, CNBT1, CNGC10, CNGC16, CNGC18, CNGC19, CNGC6, COB, COBL5, COBL8, COL2, COPT5,
COQ3, COR15B, CP12-3, CP29, CPFTSY, cpHsc70-1, cpHsc70-2, CPI1, CPK14, CPK28, CPK30, CPK33, CPK34, CPN20, Cpn60beta3, cPT5, cPT9, CPUORF47, CPZ, CRF7, CRK1, CRK12, CRK29, CRK32, CRK34,
CRK37, CRL2, CRLK1, CRLK2, CRR21, CRR28, CRR3, CRR42, CRU3, CSA1, CSI1, CSLA02, CSLA03, CSLA11, CSLB01, CSLC5, CSLD3, CSLE1, CSR1, CSTF77, CSY5, CUE1, CUL3B, CUL4, CWINV5,
CXE12, CXE13, CXE20, CYCB1;1, CYCD3;1, CYCD4;2, CYCD7;1, CYCJ18, CYCP1;1, CYCP3;2, CYCP4;2, CYCP4;3, CYCT1;4, CYP704B1, CYP705A1, CYP705A6, CYP710A2, CYP715A1, CYP716A1, CYP71A27, CYP71A28, CYP71B29, CYP721A1, CYP72A14, CYP735A2,
CYP76C2, CYP77A6, CYP77A9, CYP77B1, CYP79A3P, CYP79F2, CYP81D1, CYP81D5, CYP81F4, CYP81H1, CYP83A1, CYP83B1, CYP84A4, CYP86A2, CYP86A4, CYP86A8, CYP86B1, CYP93D1, CYP94B2, CYP96A12, CYP96A4, CYP97A3, CYP98A3, CYS2, CYSC1,
DAN1, DCAF1, DCP5-L, DD11, DDB1A, ddf2, DDL, DEG15, DER2.1, DET1, DFB, DFL2, DFR, DGAT2, DGAT3, DGK6, DGL1, DHAR1, DHAR3, DHNAT1, DHNAT2, DHS1, DIR5, DIR6, DIT2.1,
DJ1F, DL1, DML2, DOT1, DOX1, DPA4, DPBF2, DRH1, DRL1, DRP4A, DRP4C, DRT112, DSEL, DSK2, DSPTP1, DTX35, DUF4, DUF7, EB1B, EBS, ECA1, ECP63, ECT1, EDA39, EDA9,
EDF3, EDS1, EHD1, EIF3E, EIF4E, EIF4G, ELC, ELF3, ELF8, EM1, EMB1080, EMB1135, EMB1144, emb1379, emb1417, emb1427, EMB1444, EMB1586, EMB175, EMB2107, emb2184, emb2191, EMB2261, EMB2271, EMB2279,
EMB2369, EMB269, emb2742, EMB2745, EMB2756, EMB2762, EMB2765, EMB2775, EMB3003, EMB3006, EMB3111, EMB3114, EMB3119, EMB3131, EMB3135, EMB3141, EMB3142, ENA, ENODL14, ENODL4, ENODL5, ENT1, ERA1, ERCC1, ERD15,
ERD2B, ERD9, ERF1, ERF1-3, ERF71, ERF9, ERG28, ERMO2, ERS2, ESK1, ESP, ESP3, ESR1, ETFQO, EXL4, EXL7, EXLA1, EXLA3, EXLB1, EXO70A2, EXO70B1, EXO70D3, EXO70F1, EXO70G2, EXO70H2,
EXO70H8, EXPA16, EXPA20, EXPA7, EXT10, F3H, FAAH, FACT, FAD3, FADA, FAP3, FAS4, FaTA, FATB, FBA8, FD3, FdC1, FER, FH4, FIB4, FIM5, FKBP13, FKD1, FKF1, FLA1,
FLA11, FLA9, FLR1, FLS4, FMO GS-OX1, FOLK, FRA8, FRO2, FRO6, FRO7, FRO8, FRS1, FRS12, FRS7, FTSH11, FTSH12, ftsh3, ftsh7, FTSH8, FTSZ1-1, FTSZ2-2, FUT12, FUT3, FUT6, FUT8,
G18F, G2484-1, G4, G6PD4, G6PD6, GA20OX3, GA2OX4, GA3OX3, GalAK, GAMMA CAL1, GAS41, GASA1, GATA10, GATA17, GATA5, GATA9, GATL10, GATL5, GATL7, GAUT11, GAUT12, GAUT2, GAUT4, GAUT7, GCD1,
GCH, GCL2, GCP1, GDCH, GDPD5, GDU3, GEA6, GEM, GER2, GGPS1, GGT3, GH9B11, GH9B17, GH9B5, GHR1, GILP, GIS2, GL2, GL22, GLB1, GLC, GLDP1, GLDP2, GLIP6, GLN1.3,
GLN1;4, GLOX1, GLP5, GLP8, GolS10, GPAT7, GPX7, GRF12, GRF7, GRP18, GRP20, GRP23, GRP7, GRX480, GRXC1, GS2, GSA1, GSA2, GSH2, GSL8, GSR2, GSTF12, GSTF9, GSTU10, GSTU20,
GSTU8, GTB1, GulLO1, GulLO3, GulLO4, GulLO5, GUN1, GUS2, GUS3, GUT2, GXM2, GXM3, GXMT1, HA3, HA8, HAC12, HAT2, HAT3, HB-3, HB27, HCD1, HCF152, HCT, HDA9, HDG11,
HEMG2, HEXO1, HHP1, HISN6B, HLECRK, HMA1, HMA4, HMG, HMGB5, HOG1, HOL2, HON5, Hop2, HOS10, HPR3, HRB1, HSI2, HSL1, HSL2, HSP23.6-MITO, HSP60, HSP70, HSP93-III, HSPRO2, HTA12,
HTH, HUB1, HVA22D, HXK1, HYD1, HYH, IAA13, IAA15, IAA28, IAGLU, IBH1, ICK3, ICME-LIKE1, ICU2, IDL1, IDL5, IGMT4, IGMT5, IIL1, ILL6, ILR3, IMPA-5, IMPA-6, IMPA-7, IMPA-8,
IMPL2, IMS1, INT2, IOS1, IPK1, IQD11, IQD13, iqd17, IQD23, IQD3, IREG3, IRX12, IRX14, IRX15-L, IRX3, IRX6, IRX9, ISA3, J20, J8, JAZ5, JMJ18, JP630, KAB1, KAK,
KAS III, KAT5, KCS10, KCS13, KCS15, KCS16, KCS19, KCS7, KEA1, KEG, KIPK, KNAT3, KNAT7, KPL, KUP11, KUP5, KUP6, KUP9, LAC10, LAC12, LAC13, LAC3, LAC5, LAC6, LACS8,
LACS9, LAP1, LAP2, LAP5, LAP6, LARP1a, LAX3, LBD11, LBD13, LBD18, LBD20, LBD38, LBO1, LCB1, LCL1, LCR12, LCR4, LCR58, LCV1, LCV3, LDOX, LEA7, LETM1, LGT8, LHCA1,
LHCB5, LHCB6, LHT2, LIN2, LIP1, LOG2, LOG5, LON1, LOS2, LOS4, LP1, LPA1, LPA2, LPA66, LPD1, LPLAT1, LPP3, LPPgamma, LPR1, LpxD2, LpxK, LRP1, LRX2, LSH1, LSH7,
LSH9, LSMT-L, LTP5, LTP6, LTPG2, LUL3, LUL4, LUP5, LYK3, LYK5, LysoPL2, LZF1, MAC3B, MAM1, MAMI, MAN7, MAP1B, MAP70-4, MAPKKK18, MAPKKK7, MAPR3, MAT3, MBAC1, MBD11, MBD9,
MBF1A, MBP1, MBP2, MBR1, MCM10, MCT1, MEE20, MEE25, MEE3, MEE32, MEE47, MEE53, MEE60, MEF1, MEF21, MEF22, MEF3, MES12, MFDX2, MFP2, MGL, MIF3, MIND, MIOX1, MIPS3,
MIR157c, MIR159a, MIR165a, MIR166f, MIR167d, MIR171b, MIR171c, MIR2111a, MIR319b, MIR396b, MIR413, MIR416, MIR823, MIR828, MIR831, MIR833a, MIR835, MIR837, MIR838, MIR843, MIR863, MIR866, MIR869, MIRO3, MKK3,
MKP2, MLO13, MLO3, MLP168, MLP423, MLS, MMZ1, MMZ2, MPK1, MPK11, MPK6, MPK7, MPS1, MS2, MSD1, mSFC1, MSL5, MSRA5, MSS1, MST1, MT1C, MTHFR1, MTHFR2, MTK, MTM1,
MTO1, MTO3, MTPB1, MUB4, MUB6, MUR1, MVD1, MYB1, MYB25, MYB3, MYB32, MYB33, MYB4, MYB43, MYB5, MYB56, MYB6, MYB65, MYB69, MYB7, MYB79, MYB80, MYB84, MYB89, NAC006,
NAC010, NAC014, NAC036, NAC057, NAC058, NAC069, NAC071, NAC088, NAC096, NAC2, NAD-ME1, NAGK, NBR1, NBS1, NCED5, NCRK, NDF5, NDP1, NDPK3, NEK5, NET3C, NF-YA6, NF-YC1, NF-YC4, NF-YC5,
NF-YC6, NF-YC7, NF-YC9, NFU4, NFXL1, NGA3, NHD1, NHD2, NHL25, NHL3, NIMIN-3, NIP1, NIP2;1, NIP4;1, NIP6;1, NIP7;1, NIT3, NIT4, NOA1, NodGS, NOXY38, NP3, NPGR2, NPQ1, NPQ4,
NPSN13, NPY4, NRB4, NRP2, NRPB11, NRPB5, NRT1.9, NRT2.3, NRT2.6, NS1, NSP4, NTMC2T4, NTRC, NTT1, NUDT11, NUDT6, NUDT7, NUDX23, OASA1, OASB, OBE1, OBF5, OBP1, OBP4, OEP16-3,
OEP37, OFP15, OFP17, OFP18, OFP5, OLEO3, OMR1, OMTF3, OPR2, ORA47, ORC1B, ORC3, ORP1C, ORP3B, OTP70, OTP84, P40, P5CS1, PAB1, PAB8, PAG1, PAL1, PAL2, PAL4, PAM68,
PAP22, PAP25, PAP29, PARP2, PAS1, PBCP, PBD1, PBD2, PBL1, PBP1, PBRP, PBS3, PCL1, PCME, PD1, pde194, PDE345, PDF1.2c, PDF1A, PDF2, PDIL1-1, PDIL1-4, PDIL2-3, PDIL5-1, PDIL5-3,
PDK1, PDLP1, PDLP4, PDLP7, PDS1, PDS3, PEPR1, PEPR2, PER64, PERK14, PERK15, PERK3, PES1, PEX1, PEX3-1, PFK3, PGAZAT, PGDH, PGK, PGM, PGR5-LIKE A, PGSIP3, PH1, PHB1, PHO2,
PHOS32, Phox4, PHT1;4, PHT2;1, PHT4;2, PI4K GAMMA 1, PIFI, PIL6, PIP1;5, PIP2;5, PIP5K1, PIPK10, PIRL6, PKP-ALPHA, PKp3, PLAT1, PLC1, PLDBETA1, PLDEPSILON, PLDP1, PLP6, PLP8, PME1, PMEPCRF, PMI1,
PMSR2, PMT1, PMT2, PNC1, PnsB4, Pnsl5, POLA2, POP4, PP2-A12, PP2-A4, PP2-B14, PP2-B5, PP2-B7, PP2A-3, PPa5, PPa6, PPCK1, PPD1, PPD6, PPI2, PPOX, PR1, PR4, PRA1.A2, PRA1.A3,
PRA1.B2, PRA1.B5, PRA1.G2, PRA7, PRD1, PREP2, PRK, PRK1, PRMT3, PRN, PROPEP2, PROPEP3, PROPEP6, PRORP1, PRORP2, PRP2, PRP39-2, PRP4, PRR2, PSAD-1, PSAG, PSAO, PSAT, PSBP-1, PSD3,
PSF2, PSK2, PSK4, PSP, PSRP5, PTAC18, PTAC7, PTB2, PTI1-4, PTP1, PTR4, PTR5, PTR6, PUB17, PUB39, PUB9, PUCHI, PUM21, PUM25, PUMP1, PUP3, PUP6, PUP8, PUR ALPHA-1, PUX5,
PWP2, PYL1, PYL12, PYR6, QQT1, QRT3, QWRF7, RA-5, RAB18, RAB8C, RABA4B, RABA4D, RABA5a, RABA6a, RABB1C, RABG3c, RAC10, RAC6, RAD23A, RAD52-2, RALF1, RALFL24, RALFL3, RALFL31, RALFL32,
RALFL34, RAN4, RANGAP1, RAP2.6, RAPTOR1, RARE1, RAT5, RAV2, RbcX2, RBL14, RBOHA, RBOHD, RBP45B, RBP47A, RCE1, RCF3, RCI2B, RD19, RD20, RDUF1, RECQSIM, REME1, RER1, REV3, RFC1,
RFC3, RFNR2, RGLG1, RGLG3, RGS1, RGTA1, RH1, RHA1, RHA3A, RHA3B, RHD2, RHF1A, RHL41, RHM1, RHS18, RHS8, RID3, RIN4, RING1, RKF2, RKF3, RKL1, RL6, RLF, RLK4,
RLP12, RLP15, RLP16, RLP22, RLP27, RLP3, RLP36, RLP5, RLP55, RMF, RNEE/G, RNR2A, ROH1, ROP1, ROP2, RPA, RPD1, RPL21C, RPL9, RPN10, RPS15, rps15ab, RPS2, RPS5B, RPT2,
RPT2b, RPT3, RRA3, RRP4, RRP41, RS40, RSW10, RTFL14, RTFL15, RTFL19, RTM2, RUL1, RUP2, RUS5, RUS6, RUXF, RWA3, RWA4, RWP1, RXF26, S6K2, SAB, SAC3C, SAC52, SAC8,
SAD2, SAG13, SAHH2, SAL1, SAM-2, SAM1, SAP7, SAPX, SAUL1, SAUR21, SAUR27, SAUR28, SBP2, SBT1.3, SBT3.3, SBTI1.1, SCAB1, SCC3, SCE1, SCL21, SCL30, SCO2, scpl10, SCPL19, scpl28,
scpl29, SCRL5, SCRL9, SD2-5, SDC, SDG35, SDG4, SDH2-2, SDH2-3, SDR2, SEF, SEN1, SEP1, SERAT2;1, SESA1, SESA2, SETH5, SFGH, SFR6, SGB1, SGR9, SHM1, SHM4, SHN1, SHR,
SHS1, SHT, SIEL, SIP1A, SIR, SK1, SK2, SK20, SK42, SK6, SKIP, SKP2B, sks17, sks8, SLG1, SLP2, SLT1, SMO2-1, SMT1, SMT2, SNF7.1, SNL4, SNOR105, SNOR108, SNOR37-2,
SnRK1.3, SNRK2.2, SNX2b, SOS4, SOS5, SOT12, SOT16, SOT17, SP1L4, SPL2, SPL7, SPP1, SPS1F, SR45a, SRF3, SRO5, SRS6, SS2, SSP4, SSR16, ST2B, ST4B, STE14A, STM, STO,
STP12, STR18, STRS1, STY8, STZ, SUB1, SUC2, SURF1, SUS2, SUT4, SUVH7, SUVR1, SUVR2, SUVR4, SVL1, SWEET10, SYP121, SYP122, SYP52, SYP61, SYTA, TAF15b, TAFII21, TBL26, TBL3,
TBL30, TBL31, TBL33, TCH4, TCTP, TDP1, TED6, TED7, TEL1, TEL2, TET11, TET14, TET16, TET17, TFL1, THAS1, THFS, THO5, TI1, Tic20-II, Tic20-IV, TIF3B1, TIFY8, TIL1, TIM,
TIM17-3, TIM9, TIR, TLP-3, TLP1, TLP9, TMN6, TMT3, TO2, TOC120, TOC75-I, TOC75-IV, Toc90, TOM20-2, TOM20-4, TOM40, TOP1ALPHA, TOPP1, TPD1, TPP2, TPPB, TPR14, TPR2, TPR3, TPR8,
TPS14, TPX1, TPX2, TRA2, TRFL1, TRFL5, TRM14, TRM20, TRM30, TRM31, TRP1, TRX-M4, TRZ3, TSA1, TSB1, TSB2, TSBtype2, TSC10A, TSK, TT2, TT4, TT5, TT8, TTG2, TUA5,
TXR1, U1.5, U6acat, UAP56a, UBA 2, UBC14, UBC19, UBC5, UBC8, UBC9, UBP9, UBQ10, UBQ9, UCC1, UCC3, UGP3, UGT71C1, UGT71C3, UGT72B3, UGT73B2, UGT73B4, UGT74B1, UGT74D1, UGT74F1, UGT78D1,
UGT78D2, UGT84B2, UGT85A5, UGT85A7, UGT87A2, UGT88A1, UGT89B1, UKL5, ULI3, ULT2, UMAMIT22, UMAMIT33, UMAMIT36, UMAMIT37, UMAMIT8, UND, UNE5, UNE7, UPL2, UPL5, UPM1, URE, USP, UXS3, UXS6,
VAM3, VAMP714, VAMP721, VAMP725, VAMP726, VAP27-1, VAP27-2, VEL2, VEP1, VGDH2, VHA-E2, VPS28-2, VPS34, VPS35A, VPS45, VPS60.1, VPS9A, VRN1, VSR2, VTC5, WAG1, WAK4, WAKL1, WAKL5, WAKL6,
WDR5b, WEB1, WIN2, WIP1, WIT1, WLIM1, WLIM2a, WLIM2b, WNK10, WNK4, WNK8, WOX12, WOX14, WPP1, WRI4, WRKY13, WRKY15, WRKY20, WRKY24, WRKY25, WRKY27, WRKY40, WRKY45, WRKY56, WRKY60,
WRKY62, WRKY65, WRKY66, XBAT34, XCP2, XDH1, XK-2, XPL1, XRCC2, XRI1, XRN3, XTH20, XTH25, XTH32, XTR6, XW6, XXT5, YAO, YLMG1-2, YLS2, YLS5, YSL2, YSL3, YSL4, YSL5,
YUC11, ZAT6, ZEU1, ZFN1, ZFP1, ZFP10, ZFP2, ZFP8, ZFWD1, ZIP3, ZKT, ZML2

Family: MYB
Product: myb domain protein 58
GEO sample: GSM1925459
